# vacuolar membrane

Organism: Danio rerio
Source: Gene Ontology annotations
Aspect: cellular component
Evidence codes: IBA biological aspect of ancestor; IEA electronic annotation; ISS sequence or structural similarity

The lipid bilayer surrounding the vacuole and separating its contents from the cytoplasm of the cell.

Genes annotated directly (4):
- atp6v0ca (ATPase H+ transporting V0 subunit ca): located in, IEA
- cax2 (cation/H+ exchanger protein 2): located in, IEA
- tmem138 (transmembrane protein 138): located in, IEA
- vmp1 (vacuole membrane protein 1): located in, ISS; IEA

Genes annotated directly: is active in, IBA (4):
abcb6a wdr24 wdr59 vps41

Further genes annotated to more specific terms (183):
depdc5, slc17a9a, rnf167, syt7a, gpr143, slc7a11, snapin, kxd1, mhc2d8.46a, slc12a9, tmem163b, slc2a6, tmem79a, b2m, cubn, vps33b, tspan34b, marchf8, sar1aa, tpcn1, clcn3, gpr137ba, gba1, kcnk6, mtor,
atp6v0a1b, zgc:91968, abhd6b, mhc2d8.35b2, wdr81, eva1ab, tm9sf1, atp6v1g1, marchf1, laptm4a, marchf2, sppl2b, lamp3, atp6v1c1b, vopp1a, atp6v1e1a, slc15a4, tsc2, osbpl11, litaf, si:ch73-173p19.2, tspan1, abca2, ap5m1, trim23,
atp6v0a2a, cyb561a3b, hps6, mhc2dga, litafd, abhd6a, mhc2d4b, spag9b, slc30a2, mhc2dhb, atraid, vac14, rnaseka, si:ch211-202h22.8, tmem44, borcs5, spag9a, si:dkeyp-75b4.8, lamtor4, jmy, vps39, vamp7, sting1, fnip1, mcoln1a,
arl8a, slc48a1b, kics2, tmem192, slc66a1, lamp5, pip4p2, glmp, abcb6b, stx17, slc46a3, cd68, gaa, atp6v1ab, b2ml, atp6v0a1a, slc38a7, mfsd1, tex264b, lamp1b, slc7a14a, rnasekb, rab44, sort1a, vps33a,
fnip2, plekhm1, atp6v0d1, p2rx4a, si:ch211-202h22.7, abca5, rragcb, gabarapa, osbpl10a, zmp:0000001006, mapkap1, tmem106ba, mlst8, tmem79b, vopp1b, slc30a4, mcoln3b, tmem150b, abcb9, tmem175, tbc1d7, clcn5a, si:ch211-202h22.9, itm2cb, atp6ap2,
mfsd8, cyb561a3a, lamtor1, slc39a14, rragd, slc11a2, hspa8, spns1, mhc2dbb, osbpl10b, tmem9, ykt6, lamtor2, mcoln3a, arl8ba, tecpr1a, laptm5, znrf2b, atp6v1c1a, lmbrd1, slc48a1a, atp6v1h, mios, slc37a3, borcs8,
slc17a5, tmem45b, borcs7, plaat1, sort1b, syt7b, lamtor5, tmem106bb, ccz1, snap29, slc38a9, arl8bb, vma22, rnf152, snx14, si:ch1073-513e17.1, tmem106a, scarb2b, tcirg1a, lamtor3, vps18, clcn6, mhc2d8.35a1, bri3, meak7,
lamp2, gpr137bb, seh1l, tmem163a, pip4p1b, atg16l1, pip4p1a, atp6v1c2

Identifier: GO:0005774
Parent terms: is a bounding membrane of organelle; part of vacuole
Child terms with annotated genes: autophagosome membrane (13); vacuolar proton-transporting V-type ATPase complex (16); PAS complex (1); Ragulator complex (6); lytic vacuole membrane (160); vacuolar HOPS complex (1)
